# ZNF277 (zinc finger protein 277)

Organism: Homo sapiens
Source: DoRothEA, low-confidence levels D and E
Confidence scale: A (highest, curated) to E (lowest, predicted from motifs or co-expression)

Confidence E, positive mode of regulation (784):
ABCB7, ABI1, ABRAXAS1, ACP1, ACTR6, ACYP2, ADD3, ADH5, ADIPOR1, ADPRM, ADRM1, ADSS2, AGTPBP1, AIMP1, AK3, AMN1, AMZ2, ANAPC10, ANAPC16, ANKIB1, ANKRA2, ANKRD28, ANP32B, AP2B1, AP3B1,
AP3S1, APPL1, APPL2, ARB2A, ARFGEF1, ARHGEF12, ARID4A, ARL15, ARL5A, ARL6IP5, ARMC10, ARMC6, ARMCX1, ARMCX3, ARPC3, ASB6, ASNSD1, ATAD2, ATF2, ATG10, ATG5, ATOSA, ATP6V0E1, ATP6V1C1, ATP6V1G1,
ATP6V1H, ATXN10, AUH, AZI2, B2M, BBX, BCKDHB, BEX4, BFAR, BLOC1S5, BLTP1, BLTP3B, BNIP3, BNIP3L, BORCS5, BORCS7, BRAP, BRD7, BROX, BTBD1, BTF3, BTF3L4, BTG1, BUD31, C11orf58,
C18orf21, C1D, C2orf76, C9orf85, CACUL1, CALCOCO2, CAMLG, CANX, CAPN7, CAPRIN1, CAPZA2, CAST, CBX3, CCDC126, CCDC186, CCDC25, CCDC28A, CCDC59, CCDC6, CCDC91, CCNB1IP1, CCNC, CCNDBP1, CCNG1, CCNG2,
CCNI, CCNY, CCPG1, CCSER2, CCT4, CCT8, CD2AP, CDC5L, CDC73, CDK19, CDK7, CDKN1B, CDKN2AIP, CENPE, CENPQ, CEP20, CEP57, CEP70, CERT1, CFAP263, CFAP36, CFAP68, CGRRF1, CHMP2B, CHMP3,
CHMP5, CHP1, CIAO2A, CIRSR, CLDND1, CLEC2B, CLIP4, CLN5, CLNS1A, CMAS, CMBL, CMC1, CMPK1, CNBP, CNIH1, CNOT6L, CNOT7, COA8, COMMD10, COMMD6, COMMD8, COPG2, COPS2, COX15, COX7A2L,
CPNE3, CRBN, CREBL2, CREBRF, CREG1, CRELD2, CRIPT, CRYZL1, CSDE1, CSNK2A2, CTBS, CTNNAL1, CUL4B, CWC15, CYB5D2, CYB5R4, DAP3, DARS1, DAZAP2, DCAF6, DCPH1, DCTN4, DCTN6, DCUN1D1, DDX19B,
DDX46, DDX50, DEK, DERA, DESI2, DGCR8, DHX40, DIAPH2, DNAJC1, DNAJC19, DNAJC21, DNASE2, DOT1L, DPH5, DPY30, DRAM2, DRG1, DUS4L, DYM, DYNC2LI1, DYNLT3, EAPP, EBAG9, ECHDC1, EEF1A1,
EEF1B2, EEF2, EID1, EIF2A, EIF2AK1, EIF2D, EIF2S3, EIF3A, EIF3D, EIF3E, EIF3F, EIF3H, EIF3L, EIF3M, EIF4A2, EIF4B, EIF4E3, EIF4EBP2, EIF4EBP3, ELAPOR2, ELP2, EMC2, EMC3, ERBIN, ERGIC2,
ERICH2, ERLEC1, ESD, ETFRF1, EXOC4, FAM174A, FAM204A, FAM3C, FAM8A1, FBXL4, FBXO25, FBXO7, FBXO8, FCHO2, FEZ2, FIP1L1, FMR1, FRG1, FUNDC1, FXR1, GABARAP, GABARAPL2, GCC2, GDI2, GGNBP2,
GINM1, GLO1, GMPPB, GNPAT, GOLGA3, GOLGA7, GPC1, GPHN, GRSF1, GRWD1, GTF2H1, GTF2H5, GTPBP8, GXYLT2, H3-3A, HACL1, HAUS1, HAUS4, HBP1, HCFC1, HEBP1, HECA, HELQ, HEXA, HEXB,
HHAT, HINT1, HINT3, HMBS, HMGB2, HNRNPLL, HS2ST1, HSCB, HSD17B11, HSDL2, HYOU1, IAH1, IARS2, IFNAR1, IFNGR1, IFT22, IFT25, IFT52, IFT57, IFT74, IFTAP, IGBP1, ILF3, IMMP2L, IMPACT,
IPO5, IQGAP1, ITFG1, ITM2B, ITPRID2, JADE3, JAK1, KARS1, KATNA1, KBTBD3, KCTD18, KDELR1, KGD4, KHDRBS1, KIAA1143, KIZ, KLHDC2, KLHL24, KLHL27, KLHL7, KTN1, KYAT3, LACTB2, LAMP2, LAMTOR3,
LANCL1, LCMT1, LDAF1, LETM1, LETMD1, LIAS, LMBR1, LMBRD1, LNPK, LRRC28, LSM3, LTA4H, LTAP1, LYPLAL1, LYRM1, LYRM2, MACO1, MANBA, MAP1LC3B, MAP2K5, MAPK7, MARCHF5, MARF1, MARS1, MAT2B,
MCCC1, MCEE, MEAF6, MED21, MED30, MED4, METAP2, METTL5, METTL9, MFF, MIS18BP1, MITF, MKRN1, MMADHC, MMGT1, MOB3B, MOSPD1, MRPL30, MRPL39, MRPL45, MRPS18B, MSH3, MT-CYB, MT-ND4, MT-ND4L,
MT-ND5, MTA3, MTIF2, MTIF3, MXI1, MYBBP1A, MZT1, N4BP2L1, NACA, NACC1, NAP1L1, NBR1, NCK1, NCKAP1, NCOA4, NDFIP1, NDUFA9, NDUFB5, NDUFS4, NEK7, NFKBIL1, NFU1, NKAP, NKAPD1, NMD3,
NOA1, NOB1, NOL6, NONO, NOP53, NPEPPS, NPM1, NSA2, NSMCE2, NT5C3A, NT5DC1, NTAN1, NTAQ1, NTPCR, NUDCD2, NUDT21, NUP133, OARD1, OLA1, OPTN, ORC3, ORC5, OSBPL8, OSBPL9, OSER1,
OSGIN2, OXA1L, OXR1, PABPC1, PABPC3, PABPC4, PAIP2, PARN, PARP4, PCBP2, PCM1, PCNP, PCNX3, PDCD10, PDCD2, PEX19, PEX2, PEX7, PFAS, PFDN4, PFDN5, PGRMC2, PHF14, PHF3, PI4K2B,
PIGH, PIGK, PIGP, PIK3CA, PIK3CB, PLEC, PMPCB, PNRC2, POC1B, POLR1D, POLR1E, POLR2K, POLR2M, POP1, PPA2, PPCS, PPP1CC, PPP1R2, PPP2R3C, PPP2R5A, PPP2R5C, PPP2R5E, PPP3CA, PPP3CC, PPP6C,
PRDX3, PRELID3B, PRKAB2, PRKACB, PRPF18, PRR13, PSEN1, PSMA6, PSMG2, PTEN, PTK2, PUF60, PYROXD1, PYURF, R3HDM2, RAB3GAP2, RAB4A, RAB5A, RAB9A, RACK1, RAD21, RALBP1, RANBP9, RAP1GDS1, RARS2,
RB1CC1, RBIS, RBL2, RBM7, RBMX2, REEP5, REPS1, RFC1, RGS10, RHEB, RHNO1, RHOQ, RIOK3, RIPK2, RMND1, RMP64, RNF13, RNF138, RNF141, RPE, RPL10, RPL11, RPL12, RPL14, RPL15,
RPL17, RPL19, RPL21, RPL22, RPL22L1, RPL23, RPL23A, RPL24, RPL26, RPL30, RPL31, RPL34, RPL35A, RPL36AL, RPL39, RPL4, RPL5, RPL6, RPL7, RPL7A, RPL9, RPP38, RPS11, RPS12, RPS13,
RPS14, RPS15A, RPS17, RPS20, RPS23, RPS24, RPS25, RPS27, RPS27A, RPS27L, RPS3A, RPS4X, RPS6, RPS7, RPS8, RRAGB, RRM1, RRM2B, RSF1, RSL1D1, RSL24D1, RSPRY1, RSRC1, RTRAF, RWDD1,
RWDD2B, SAMTOR, SARAF, SAV1, SCAMP1, SCAPER, SCARB2, SCCPDH, SCP2, SDCBP, SDCCAG8, SDF2L1, SDHD, SEC11A, SEC24B, SEC63, SELENOP, SEPTIN10, SERINC1, SERINC3, SETD3, SETMAR, SF3B4, SF3B6, SFR1,
SINHCAF, SKIC3, SKP1, SLBP, SLC25A26, SLC30A9, SLC35D2, SLC38A12, SLU7, SMAP1, SMARCE1, SMIM14, SMIM19, SMIM20, SMIM26, SMIM7, SMS, SNAP23, SNAP29, SNRNP27, SNRPE, SNW1, SNX2, SNX3, SNX4,
SNX6, SNX7, SP100, SPAG16, SPCS1, SPG21, SPIDR, SPOPL, SREK1IP1, SRP9, SRPK2, SSBP1, ST13, STAG2, STAM, STAMBP, STAT1, STN1, STRN, STX17, STX8, STXBP3, STYX, SUB1, SUCLG2,
SUMO1, SUMO2, SYF2, SYPL1, TAB2, TAF1D, TAF9, TAF9B, TANK, TATDN1, TAX1BP1, TBC1D15, TBC1D23, TBCA, TCEA1, TCEAL8, TDP2, TDRD3, TDRD7, TERF2IP, THG1L, THOC7, TIMM50, TIMM9, TLK1,
TMED10, TMEM106B, TMEM117, TMEM123, TMEM135, TMEM14B, TMEM14C, TMEM167B, TMEM18, TMEM192, TMEM209, TMEM214, TMEM230, TMEM237, TMEM50A, TMEM59, TMEM69, TMLHE, TOM1L1, TOMM20, TOMM40L, TOPORS, TOX4, TPGS2, TPRKB,
TPT1, TRAPPC2B, TRAPPC6B, TRIQK, TTC33, TTF1, TUBB4B, TXNDC16, TXNDC9, TXNL1, UBE2B, UBE2D2, UBE2D3, UBE2E1, UBE2E3, UBE2Q2, UBE2R2, UBE2V2, UBE4A, UBE4B, UBL3, UBR7, UFC1, UFL1, UFSP1,
UFSP2, UMAD1, UPF2, UQCRB, UQCRC2, URI1, USO1, USP16, USP25, USP5, USP8, UVRAG, VAMP3, VAMP7, VCF1, VDAC2, VEZT, VIPAS39, VPS26A, VPS41, VRK2, VTI1B, WAC, WARS2, WASHC3,
WASL, WDR48, WDR70, WDSUB1, WIPI2, WIZ, WWP1, XRCC4, YEATS4, YES1, YPEL5, YWHAQ, ZBED11, ZBTB44, ZC3H15, ZCCHC7, ZCRB1, ZDHHC4, ZFAND1, ZFAND5, ZFAND6, ZMYM5, ZMYND11, ZMYND12, ZNF138,
ZNF16, ZNF33B, ZNF513, ZNF581, ZNF654, ZNF766, ZNF836, ZNF845, ZNHIT3
